Organism: Homo sapiens
Source: DSigDB
Evidence: kinase inhibitor profiling, RBC panel

Targets (22):
- BLK (BLK proto-oncogene, Src family tyrosine kinase): 12.26% of control activity at 0.5uM
- FGFR3 (fibroblast growth factor receptor 3): 12.39% of control activity at 0.5uM
- FGR (FGR proto-oncogene, Src family tyrosine kinase): 6.34% of control activity at 0.5uM
- FLT3 (fms related receptor tyrosine kinase 3): 2.97% of control activity at 0.5uM
- FLT4 (fms related receptor tyrosine kinase 4): 11.3% of control activity at 0.5uM
- KIT (KIT proto-oncogene, receptor tyrosine kinase): 9.89% of control activity at 0.5uM
- LCK (LCK proto-oncogene, Src family tyrosine kinase): 4.75% of control activity at 0.5uM
- LYN (LYN proto-oncogene, Src family tyrosine kinase): 12.72% of control activity at 0.5uM; 9.15% of control activity at 0.5uM
- MAP4K4 (mitogen-activated protein kinase kinase kinase kinase 4): 2.96% of control activity at 0.5uM
- MAP4K5 (mitogen-activated protein kinase kinase kinase kinase 5): 3.26% of control activity at 0.5uM
- MELK (maternal embryonic leucine zipper kinase): 7.72% of control activity at 0.5uM
- MINK1 (misshapen like kinase 1): 1.65% of control activity at 0.5uM
- MYLK2 (myosin light chain kinase 2): 5.92% of control activity at 0.5uM
- NTRK1 (neurotrophic receptor tyrosine kinase 1): 4.57% of control activity at 0.5uM
- NTRK2 (neurotrophic receptor tyrosine kinase 2): 5.72% of control activity at 0.5uM
- NTRK3 (neurotrophic receptor tyrosine kinase 3): 1.45% of control activity at 0.5uM
- NUAK1 (NUAK family kinase 1): 3.13% of control activity at 0.5uM
- PDGFRA (platelet derived growth factor receptor alpha): 12.61% of control activity at 0.5uM
- RET (ret proto-oncogene): 2.45% of control activity at 0.5uM
- RPS6KA2 (ribosomal protein S6 kinase A2): 13.05% of control activity at 0.5uM
- STK4 (serine/threonine kinase 4): 10.01% of control activity at 0.5uM
- YES1 (YES proto-oncogene 1, Src family tyrosine kinase): 6.3% of control activity at 0.5uM

Compound: Dovitinib
